Pathway: 17-beta Hydroxysteroid Dehydrogenase III Deficiency
Species: Mus musculus
Database: SMPDB, Enrichment Map gene sets
Identifier: SMP0000356
Note: members projected from human orthologs

Genes (10):
- Hsd3b6 (hydroxy-delta-5-steroid dehydrogenase, 3 beta- and steroid delta-isomerase 6)
- Akr1d1 (aldo-keto reductase family 1, member D1)
- Sult2b1 (sulfotransferase family, cytosolic, 2B, member 1)
- Sult1e1 (sulfotransferase family 1E, member 1)
- Hsd17b1 (hydroxysteroid (17-beta) dehydrogenase 1)
- Cyp17a1 (cytochrome P450, family 17, subfamily a, polypeptide 1)
- Srd5a1 (steroid 5 alpha-reductase 1)
- Hsd17b3 (hydroxysteroid (17-beta) dehydrogenase 3)
- Cyp19a1 (cytochrome P450, family 19, subfamily a, polypeptide 1)
- Ugt2b38 (UDP glucuronosyltransferase 2 family, polypeptide B38)
